MW Enzyme Metabolite Associations
Organism: Homo sapiens
Source: Harmonizome
Biomolecular interactions between metabolites and proteins curated from experimental studies

## Protoporphyrinogen IX
Genes: CPOX, HCRT

## S-Methyl-5-thio-D-ribose 1-phosphate
Genes: MRI1

## 1-Pyrroline-2-carboxylic acid
The product resulting from formal oxidation of DL-proline by loss of hydrogen from the nitrogen and from the carbon alpha to the carboxylic acid, with the formation of a C=N bond. (Chemical Entities of Biological Interest Ontology, CHEBI_36761)
Genes: AOC1

## 5-Hydroxy-tryptophan
Genes: DDC, IDO1, IDO2, TDO2, TPH1

## 3,4-Dihydroxymandelic acid
A catechol that is the 3,4-dihydroxy derivative of mandelic acid; a metabolite of L-dopa. (Chemical Entities of Biological Interest Ontology, CHEBI_27637)
Genes: ALDH3A1, COMT

## Homocarnosine
A modified histidine derivative with a aminobutanoyl group substituted on the alpha-amino group. (Chemical Entities of Biological Interest Ontology, CHEBI_28050)
Genes: CARNS1, CNDP1, CNDP2

## 3-(Methylthio)propanoate
Genes: ADI1

## Pyridoxamine
A monohydroxypyridine that is pyridine substituted by a hydroxy group at position 3, an aminomethyl group at position 4, a hydroxymethyl group at position 5 and a methyl group at position 2. (Chemical Entities of Biological Interest Ontology, CHEBI_16410)
Genes: PDXK, PDXP

## cis-4-Hydroxy-D-proline
D-proline in which a hydrogen at the 4-position of the pyrrolidine ring is substituted by a hydroxy group (R-configuration). (Chemical Entities of Biological Interest Ontology, CHEBI_16231)
Genes: AOC1

## 3-Sulfino-alanine
Genes: CDO1, CSAD, GAD1, GAD2, GOT1, GOT2

## Desmosterol
A cholestanoid that is cholesta-5,24-diene substituted by a beta-hydroxy group at position 3. It is an intermediate metabolite obtained during the synthesis of cholesterol. (Chemical Entities of Biological Interest Ontology, CHEBI_17737)
Genes: DHCR24

## 5-L-Glutamyl-taurine
Genes: GGT1, GGT5, GGT6, GGT7

## Coniferyl alcohol
Genes: PRDX6

## Thiamine monophosphate
Genes: ACP1, ALPL, NTPCR

## Campesterol
Genes: DHCR24

## 3-Methoxy-4-hydroxyphenylacetaldehyde
Genes: ALDH3A1, MAOA, MAOB

## Stearoyl-CoA
A long-chain fatty acyl-CoA that results from the formal condensation of the thiol group of coenzyme A with the carboxy group of stearic acid. (Chemical Entities of Biological Interest Ontology, CHEBI_15541)
Genes: TECR

## dIDP
Genes: NME1, NME1-NME2, NME2, NME4, NME6, NUDT16

## 1-(5'-Phosphoribosyl)-5-amino-4-(N-succinocarboxamide)-imidazole
Genes: ADSL, PAICS

## Cholest-5-ene-3beta,7alpha,25-triol
Genes: CYP7B1, HSD3B7

## D-Mannose 1-phosphate
A mannose phosphate that is D-mannose carrying a phosphate group at position 1. (Chemical Entities of Biological Interest Ontology, CHEBI_35374)
Genes: GMPPA, GMPPB, PMM1, PMM2

## Acetylcholine
Genes: ACHE, CHAT

## 6-Thioinosine-5'-monophosphate
Genes: HPRT1, ITPA, TPMT

## Protoporphyrin
Genes: FECH, HCRT

## Geranyl pyrophosphate
Genes: FDPS, GGPS1

## Theobromine
Genes: SORD

## Thiamine
Genes: ACP1, ALPL, TPK1

## Carbamoylphosphate
Genes: CAD, CPS1, OTC

## ADP-ribose
Genes: BST1, NUDT5

## 3beta,7alpha-Dihydroxy-5-cholestenoic acid
Genes: CYP7B1, HSD3B7

